Organism: Caenorhabditis elegans
Source: WormEnrichr library GO Biological Process AutoRIF Predicted zscore
Set type: genes predicted for the term from their co-expression with genes already linked to it

Genes (200):
aat-3, aex-3, afd-1, agr-1, ajm-1, alg-1, anoh-2, apa-2, arrd-4, B0198.3, baz-2, bug-1, C06B8.7, C16H3.3, C29H12.6, C35E7.4, C52B9.8, cam-1, cbp-1, cdh-1, cdh-3, cdh-4, cdh-9, ced-11, ceh-20,
ceh-6, cfi-1, chd-3, chd-7, che-3, chts-1, cls-3, cnt-2, coh-1, crb-1, daf-1, daf-19, daf-3, ddr-1, ddr-2, dep-1, dgn-1, din-1, dip-2, dlg-1, dpy-21, dpy-22, dpy-27, dsh-1, dys-1,
ebax-1, efn-4, egl-27, egl-30, egl-46, elks-1, F07C6.4, F10E7.9, F14B4.1, F26F12.3, F28E10.1, F33G12.6, F39C12.1, F46H5.4, F47G4.4, F52G3.1, F53B3.5, F54C8.6, F57A8.1, fln-2, fmi-1, fmil-1, gei-4, gei-8, gogo-1,
gpb-1, grdn-1, grk-1, hbl-1, hlb-1, hmr-1, hst-3.2, igcm-3, jac-1, jip-1, jmjd-3.1, jnk-1, K09F5.6, K10C3.4, kal-1, lad-2, ldb-1, let-526, lgl-1, lin-17, lin-59, lit-1, lrch-1, lron-11, M02E1.1,
mab-20, madd-2, magi-1, mapk-15, max-1, mbk-2, mel-11, mig-10, mig-15, mig-38, miz-1, myrf-2, nab-1, ncam-1, ncx-3, nhl-3, nlr-1, nrx-1, nsy-1, osg-1, pac-1, pha-4, pis-1, plx-1, plx-2,
pqn-15, pqn-41, pqn-80, pqn-87, ptp-1, ptp-3, R04E5.8, rga-9, rig-1, rpi-2, rpm-1, sam-10, sax-3, sax-7, scd-1, sdn-1, set-16, set-19, shn-1, slo-1, sma-9, sor-1, spat-3, spc-1, src-1,
ssl-1, sup-26, sup-37, syd-1, syd-2, syd-9, syg-1, syg-2, T09B4.5, T28D6.4, ten-1, toca-1, toe-4, tol-1, ttx-1, ttyh-1, unc-16, unc-2, unc-26, unc-33, unc-34, unc-40, unc-44, unc-5, unc-51,
unc-53, unc-6, unc-70, unc-73, unc-84, vab-1, vab-15, vab-3, W03G11.4, W06H8.6, wdfy-3, wnk-1, Y39G10AR.11, Y43F8C.3, Y50D7A.8, Y54G2A.26, Y64G10A.7, Y73F8A.5, Y75B8A.6, zag-1, zfh-2, zfp-1, ZK287.1, zoo-1, ztf-6

Set: regulation of cell morphogenesis (GO:0022604)
